Organism: Homo sapiens
Source: GenCC gene-disease validity submissions

Genes (1):
- DSG1 (desmoglein 1): supportive (autosomal dominant, Orphanet) PMID:15897387

Disease: diffuse palmoplantar keratoderma with painful fissures
Identifier: MONDO:0018250
